CNGB1
Homo sapiens, Harmonizome dataset Pathway Commons Protein-Protein Interactions

cyclic nucleotide gated channel beta 1. In humans, the rod photoreceptor cGMP-gated cation channel helps regulate ion flow into the rod photoreceptor outer segment in response to light-induced alteration of the levels of intracellular cGMP. This channel consists of two subunits, alpha and beta, with the protein encoded by this gene representing the beta subunit. Defects in this gene are a cause of cause of retinitis pigmentosa type 45. Three transcript variants encoding different isoforms have been found for this gene. [provided by RefSeq, Oct 2013] (NCBI Entrez Gene Database, 1258)

Link: http://www.ncbi.nlm.nih.gov/gene/1258
Set type: interacting protein
Association: protein-protein associations from low-throughput or high-throughput protein-protein interaction data
Measurement: association by data aggregation

Genes (180):
SORBS3 RYR1 CAMK2D MAPK3 ACTN2 TTN MYL12B RIMS1 CACNB4 TNNI1 TRPM3 CACNA2D3 ATP2B3 TRPC6 TNNI3 VCL STIM1 CACNA1A ACTN3 MYL2 PRPH2 RYR3 STX1A PPFIA2 ITPR1
TNNC1 NFATC1 GRIN1 PYGL ITPR3 MYBPC1 CAMK2B CACNB1 CACNB3 TRDN TPM1 SLC17A7 MYH8 ATP2B1 ITGB5 TRPC3 PYGB PXN HTR3C TRPV1 TLN1 CLIC2 FKBP1A PPP3CB TSPOAP1
ITGA1 HTR3D LMOD1 PPFIA3 CATSPERD MYH6 PDE6G CATSPERB GRIN2C ACTA2 AKAP9 TRPV5 CACNA1B TNNI2 TRPV4 PRKCA DMD CATSPER2 TRPM8 TRPC4AP PRKCD SYT1 CATSPER1 TNNC2 NOS3
MCOLN3 ITPR2 PLA2G4A TAF1 PPFIA1 TRPM6 PDE6A TRPM7 TPM4 GRIN2B SPHK1 CALM1 MYL1 TRPV2 CAMK2A TRPV3 TPM2 GRIN2A MYL9 VIM CATSPER3 RASGRF1 CACNA1C STXBP1 RASGRF2
HTR3B PYGM MYL6B HTR3A CACNA1D TRPV6 RASGRP4 CACNG2 RHO SRI RYR2 SRRM1 UNC13B TRPC7 PRKCZ PNN TRPM2 PPP3CA PRKCB GRIN2D PPP3R1 MYH11 CAMK2G MYH3 TRPC5
NEFL PRKCG ABCA4 ATP2B2 FKBP1B NFATC2 TRPC4 SYT5 TMOD1 PTK2B SORBS1 VAMP2 SNAP25 MYL3 CACNA1E CACNB2 CACNA2D2 TRPC1 MAPK1 PPFIA4 TPM3 RASGRP1 DES MCOLN2 CACNG4
MCOLN1 RASGRP2 CALD1 MYL4 TPCN2 TPCN1 ORAI1 ATP2B4 TNNT3 NEB MYBPC3 TRPA1 TCAP PDE6B PTK2 ACTG2 RAB3A CATSPER4 TNNT1 NFATC3 P2RX1 MYBPC2 TNNT2 CATSPERG MYL6
TRPM1 CSNK1A1 CPLX1 GNAT1 DLG4
